phosphotransferase activity, for other substituted phosphate groups (GO:0016780)
Saccharomyces cerevisiae, YeastEnrichr library GO Molecular Function 2018

Set type: genes annotated to a Gene Ontology molecular function

Genes (10):
ALG7, CPT1, EPT1, FAS2, GPI11, GPI13, LAS21, LYS5, MCD4, PPT2
